# proton-transporting V-type ATPase, V1 domain

Organism: Arabidopsis thaliana
Source: Gene Ontology annotations
Aspect: cellular component
Evidence codes: IEA electronic annotation

A protein complex that forms part of a proton-transporting V-type ATPase and catalyzes ATP hydrolysis. The V1 complex consists of: (1) a globular headpiece with three alternating copies of subunits A and B that form a ring, (2) a central rotational stalk composed of single copies of subunits D and F, and (3) a peripheral stalk made of subunits C, E, G and H. Subunits A and B mediate the hydrolysis of ATP at three reaction sites associated with subunit A.

Genes annotated directly: part of, IEA (6):
AT4G02620, DET3, VAB1, VAB2, VAB3, VHA-A

Further genes annotated to more specific terms (7):
AT3G42050, TUF, VAG2, VATG3, VHA-E2, VHA-E3, VMA10

Identifier: GO:0033180
Parent terms: is a proton-transporting two-sector ATPase complex, catalytic domain; part of proton-transporting V-type ATPase complex
Child terms with annotated genes: vacuolar proton-transporting V-type ATPase, V1 domain (12)
